# WRKY28 binding targets (part 1 of 2)

Organism: Arabidopsis thaliana
Source: Plant Cistrome DAP-seq (O'Malley et al. 2016)
Assay: DAP-seq on native, methylated leaf genomic DNA
Peaks: 13501
Target rule: peak summit from 1,000 bp upstream to 200 bp downstream of the gene start

Genes with a peak near their start (5073):
2A6, 5PTASE11, A/N-InvD, AAC2, AAE15, AAE18, AAE5, AAO3, AAP1, AAP4, AAP6, AAT1, ABA2, ABC1, ABCA7, ABCB11, ABCB12, ABCB17, ABCB21, ABCD1, ABCE1, ABCE3, ABCF1, ABCG1, ABCG11,
ABCG24, ABCG27, ABCG28, ABCG29, ABCG33, ABCG35, ABCG38, ABCG4, ABCG40, ABCG41, ABCG42, ABCI12, ABCI17, ABCI19, ABO3, ABO5, ABR1, ABS2, ACA.l, ACA1, ACA10, ACA2, ACBP5, ACD2, ACD6,
ACHT1, ACI1, ACLA-1, ACLA-3, ACO1, ACR7, ACS12, ACS5, ACS6, ACT11, ACT12, ACT2, ACX1, ACX5, ADF1, ADF11, ADF3, ADF4, ADR1, ADSS, ADT1, AFB4, AFO, AFP3, AGB1,
AGC1.5, AGC2-1, AGD13, AGD2, AGD4, AGD8, AGK2, AGL15, AGL44, AGL57, AGL66, AGL91, AGL97, AGO4, AGP11, AGP16, AGP2, AGP4, AGP6, AHP5, AIG2, AIR12, AK-HSDH I, AK-HSDH II, AKINBETA1,
AKN2, AKRP, AL3, AL4, AlaAT1, ALAAT2, ALB1, ALG10, ALMT12, ALMT6, ALMT9, ALPHA DOX2, alpha-ADR, AME3, AMP1, AMT1;1, AMY1, AMY2, AN, ANK1, ANT, ANX1, ANX2, AOC3, AOX1A,
AP2, AP4.3A, APC2, APC8, APE1, APG1, APG12B, APG7, APL1, APM1, APO3, APPB1, APRL7, APRR6, APS3, APT1, APX1, AR401, ARD4, ARF1, ARF2, ARF4, ARF8, ARFA1E, ARFB1B,
ARFD1B, ARI12, ARI15, ARI5, ARO4, ARPN, ARR6, ASA1, ASAT1, ASB1, ASE1, ASG3, ASG7, ASL1, ASY1, At17.1, AT1G01100, AT1G01115, AT1G01260, AT1G01350, AT1G01440, AT1G01448, AT1G01540, AT1G01660, AT1G02160,
AT1G02260, AT1G02360, AT1G02405, AT1G02410, AT1G02475, AT1G02490, AT1G02610, AT1G02620, AT1G02630, AT1G02650, AT1G02740, AT1G02750, AT1G02810, AT1G02816, AT1G03210, AT1G03370, AT1G03610, AT1G03650, AT1G03660, AT1G03730, AT1G03740, AT1G03820, AT1G03982, AT1G03990, AT1G04000,
AT1G04171, AT1G04330, AT1G04360, AT1G04420, AT1G04500, AT1G04501, AT1G04555, AT1G04645, AT1G04990, AT1G05020, AT1G05085, AT1G05136, AT1G05140, AT1G05170, AT1G05220, AT1G05240, AT1G05450, AT1G05550, AT1G05675, AT1G05700, AT1G05710, AT1G05894, AT1G05910, AT1G05930, AT1G05950,
AT1G06020, AT1G06135, AT1G06137, AT1G06170, AT1G06260, AT1G06475, AT1G06480, AT1G06560, AT1G06650, AT1G06700, AT1G06720, AT1G06730, AT1G06790, AT1G06810, AT1G06840, AT1G06923, AT1G06980, AT1G07128, AT1G07160, AT1G07170, AT1G07175, AT1G07200, AT1G07440, AT1G07485, AT1G07550,
AT1G07560, AT1G07700, AT1G07885, AT1G07940, AT1G08050, AT1G08315, AT1G08340, AT1G08350, AT1G08360, AT1G08670, AT1G08910, AT1G08950, AT1G09170, AT1G09176, AT1G09195, AT1G09300, AT1G09370, AT1G09410, AT1G09421, AT1G09520, AT1G09550, AT1G09600, AT1G09625, AT1G09645, AT1G09995,
AT1G10040, AT1G10050, AT1G10140, AT1G10180, AT1G10190, AT1G10340, AT1G10385, AT1G10410, AT1G10417, AT1G10440, AT1G10490, AT1G10652, AT1G10682, AT1G10740, AT1G10745, AT1G10900, AT1G11040, AT1G11050, AT1G11060, AT1G11185, AT1G11200, AT1G11210, AT1G11240, AT1G11300, AT1G11320,
AT1G11370, AT1G11490, AT1G11500, AT1G11540, AT1G11572, AT1G11630, AT1G11655, AT1G11730, AT1G11740, AT1G11785, AT1G11820, AT1G11925, AT1G11950, AT1G11990, AT1G12010, AT1G12020, AT1G12030, AT1G12070, AT1G12211, AT1G12340, AT1G12380, AT1G12411, AT1G12500, AT1G12760, AT1G12938,
AT1G13000, AT1G13010, AT1G13130, AT1G13190, AT1G13310, AT1G13480, AT1G13485, AT1G13520, AT1G13550, AT1G13605, AT1G13609, AT1G13680, AT1G13750, AT1G14010, AT1G14020, AT1G14180, AT1G14200, AT1G14205, AT1G14260, AT1G14450, AT1G14455, AT1G14550, AT1G14600, AT1G14640, AT1G14650,
AT1G14688, AT1G14710, AT1G14820, AT1G14960, AT1G15030, AT1G15060, AT1G15350, AT1G15400, AT1G15410, AT1G15450, AT1G15530, AT1G15540, AT1G15610, AT1G15620, AT1G15630, AT1G15670, AT1G15757, AT1G15760, AT1G15840, AT1G15890, AT1G16100, AT1G16225, AT1G16515, AT1G16520, AT1G16670,
AT1G16740, AT1G16930, AT1G17010, AT1G17147, AT1G17150, AT1G17230, AT1G17360, AT1G17600, AT1G17610, AT1G17640, AT1G17850, AT1G17860, AT1G18160, AT1G18290, AT1G18382, AT1G18390, AT1G18485, AT1G18720, AT1G18740, AT1G18850, AT1G18900, AT1G18980, AT1G19010, AT1G19020, AT1G19040,
AT1G19115, AT1G19240, AT1G19380, AT1G19390, AT1G19410, AT1G19430, AT1G19470, AT1G19840, AT1G19860, AT1G19880, AT1G19960, AT1G19970, AT1G20300, AT1G20310, AT1G20370, AT1G20380, AT1G20405, AT1G20515, AT1G20570, AT1G20640, AT1G20770, AT1G20920, AT1G21000, AT1G21070, AT1G21160,
AT1G21280, AT1G21281, AT1G21326, AT1G21520, AT1G21550, AT1G21560, AT1G21680, AT1G21928, AT1G22030, AT1G22040, AT1G22180, AT1G22200, AT1G22330, AT1G22403, AT1G22550, AT1G22570, AT1G22651, AT1G22810, AT1G23000, AT1G23030, AT1G23100, AT1G23120, AT1G23170, AT1G23201, AT1G23205,
AT1G23330, AT1G23350, AT1G23510, AT1G23560, AT1G23710, AT1G23720, AT1G23810, AT1G23830, AT1G23840, AT1G24010, AT1G24140, AT1G24148, AT1G24159, AT1G24210, AT1G24230, AT1G24240, AT1G24330, AT1G24440, AT1G24480, AT1G24485, AT1G24600, AT1G25390, AT1G25460, AT1G25500, AT1G26100,
AT1G26130, AT1G26200, AT1G26300, AT1G26380, AT1G26390, AT1G26410, AT1G26420, AT1G26430, AT1G26470, AT1G26690, AT1G26720, AT1G26730, AT1G26771, AT1G26773, AT1G26930, AT1G27020, AT1G27150, AT1G27180, AT1G27210, AT1G27220, AT1G27330, AT1G27470, AT1G27480, AT1G27690, AT1G27695,
AT1G27890, AT1G27921, AT1G28135, AT1G28250, AT1G28260, AT1G28280, AT1G28390, AT1G28400, AT1G28680, AT1G28710, AT1G28740, AT1G28750, AT1G28770, AT1G28780, AT1G28790, AT1G28800, AT1G28810, AT1G28840, AT1G28850, AT1G28860, AT1G28870, AT1G28930, AT1G28940, AT1G28950, AT1G28970,
AT1G28980, AT1G28990, AT1G29020, AT1G29060, AT1G29290, AT1G29357, AT1G29530, AT1G29540, AT1G29600, AT1G29670, AT1G29720, AT1G29730, AT1G29740, AT1G29950, AT1G29951, AT1G29952, AT1G30020, AT1G30060, AT1G30540, AT1G30580, AT1G30660, AT1G30700, AT1G30720, AT1G30730, AT1G30755,
AT1G30757, AT1G30780, AT1G30910, AT1G30925, AT1G30930, AT1G31150, AT1G31175, AT1G31220, AT1G31270, AT1G31300, AT1G31390, AT1G31540, AT1G32720, AT1G32928, AT1G32950, AT1G33030, AT1G33170, AT1G33250, AT1G33320, AT1G33340, AT1G33420, AT1G33430, AT1G33475, AT1G33590, AT1G33610,
AT1G33640, AT1G33840, AT1G33880, AT1G33900, AT1G33930, AT1G34046, AT1G34050, AT1G34150, AT1G34320, AT1G34392, AT1G34470, AT1G34570, AT1G34750, AT1G34770, AT1G35330, AT1G35340, AT1G35430, AT1G35537, AT1G35610, AT1G36060, AT1G36622, AT1G36640, AT1G36970, AT1G42980, AT1G43680,
AT1G43770, AT1G44020, AT1G44120, AT1G44130, AT1G44180, AT1G44740, AT1G45015, AT1G45170, AT1G45180, AT1G45229, AT1G45230, AT1G45238, AT1G45240, AT1G45242, AT1G45244, AT1G45246, AT1G47370, AT1G47400, AT1G47780, AT1G47810, AT1G47830, AT1G47885, AT1G48100, AT1G48200, AT1G48220,
AT1G48280, AT1G48490, AT1G48640, AT1G48770, AT1G48950, AT1G48970, AT1G49000, AT1G49020, AT1G49030, AT1G49032, AT1G49150, AT1G49450, AT1G49790, AT1G49870, AT1G49900, AT1G50180, AT1G50280, AT1G50580, AT1G50720, AT1G50730, AT1G50740, AT1G50820, AT1G50830, AT1G50980, AT1G51270,
AT1G51340, AT1G51350, AT1G51370, AT1G51405, AT1G51480, AT1G51620, AT1G51645, AT1G51670, AT1G51790, AT1G51805, AT1G51820, AT1G51823, AT1G51840, AT1G51850, AT1G51860, AT1G51870, AT1G51890, AT1G51920, AT1G51970, AT1G52050, AT1G52191, AT1G52200, AT1G52310, AT1G52315, AT1G52325,
AT1G52415, AT1G52530, AT1G52560, AT1G52710, AT1G52720, AT1G52730, AT1G52780, AT1G52900, AT1G52910, AT1G53010, AT1G53110, AT1G53120, AT1G53163, AT1G53200, AT1G53350, AT1G53360, AT1G53610, AT1G53620, AT1G53625, AT1G53635, AT1G53935, AT1G53980, AT1G54230, AT1G54240, AT1G54355,
AT1G54410, AT1G54420, AT1G54450, AT1G54460, AT1G54700, AT1G54880, AT1G54890, AT1G55045, AT1G55240, AT1G55265, AT1G55270, AT1G55365, AT1G55440, AT1G55450, AT1G55460, AT1G55535, AT1G55550, AT1G55590, AT1G55690, AT1G55700, AT1G55830, AT1G55840, AT1G55928, AT1G55980, AT1G56050,
AT1G56060, AT1G56085, AT1G56120, AT1G56140, AT1G56150, AT1G56310, AT1G56400, AT1G56415, AT1G56460, AT1G56540, AT1G56553, AT1G57700, AT1G57720, AT1G57790, AT1G57906, AT1G58060, AT1G58070, AT1G58225, AT1G58390, AT1G58400, AT1G58420, AT1G59570, AT1G59835, AT1G59865, AT1G59910,
AT1G60380, AT1G60410, AT1G60420, AT1G60460, AT1G60630, AT1G60730, AT1G60740, AT1G60783, AT1G60900, AT1G60970, AT1G61080, AT1G61100, AT1G61105, AT1G61150, AT1G61200, AT1G61370, AT1G61400, AT1G61420, AT1G61440, AT1G61450, AT1G61460, AT1G61470, AT1G61475, AT1G61480, AT1G61490,
AT1G61550, AT1G61610, AT1G61620, AT1G61710, AT1G61750, AT1G61880, AT1G61910, AT1G61980, AT1G62010, AT1G62110, AT1G62270, AT1G62301, AT1G62310, AT1G62320, AT1G62422, AT1G62840, AT1G63522, AT1G63530, AT1G63570, AT1G63580, AT1G63660, AT1G63730, AT1G63740, AT1G63750, AT1G63820,
AT1G63830, AT1G63860, AT1G64065, AT1G64330, AT1G64355, AT1G64385, AT1G64405, AT1G64500, AT1G64583, AT1G64680, AT1G64710, AT1G64830, AT1G64840, AT1G64870, AT1G64910, AT1G65010, AT1G65481, AT1G65483, AT1G65486, AT1G65500, AT1G65541, AT1G65550, AT1G65690, AT1G65710, AT1G65720,
AT1G65810, AT1G65845, AT1G65850, AT1G66080, AT1G66090, AT1G66250, AT1G66480, AT1G66530, AT1G66780, AT1G66830, AT1G66910, AT1G66920, AT1G67050, AT1G67120, AT1G67270, AT1G67310, AT1G67330, AT1G67340, AT1G67390, AT1G67540, AT1G67635, AT1G67820, AT1G67910, AT1G67920, AT1G67930,
AT1G68110, AT1G68140, AT1G68330, AT1G68400, AT1G68470, AT1G68630, AT1G68680, AT1G68730, AT1G68920, AT1G68935, AT1G68940, AT1G68945, AT1G69030, AT1G69050, AT1G69150, AT1G69190, AT1G69290, AT1G69300, AT1G69330, AT1G69350, AT1G69520, AT1G69550, AT1G69570, AT1G69610, AT1G69660,
AT1G69790, AT1G69910, AT1G69980, AT1G70130, AT1G70185, AT1G70200, AT1G70209, AT1G70250, AT1G70420, AT1G70570, AT1G70590, AT1G70650, AT1G70740, AT1G70790, AT1G70810, AT1G70949, AT1G71070, AT1G71140, AT1G71280, AT1G71500, AT1G71528, AT1G71530, AT1G71691, AT1G71730, AT1G71740,
AT1G71910, AT1G72010, AT1G72020, AT1G72030, AT1G72060, AT1G72110, AT1G72120, AT1G72125, AT1G72141, AT1G72210, AT1G72220, AT1G72290, AT1G72855, AT1G72860, AT1G72870, AT1G72880, AT1G72900, AT1G72950, AT1G73020, AT1G73130, AT1G73180, AT1G73200, AT1G73325, AT1G73530, AT1G73610,
AT1G73655, AT1G73740, AT1G73810, AT1G73885, AT1G73970, AT1G74010, AT1G74140, AT1G74150, AT1G74360, AT1G74440, AT1G74610, AT1G74620, AT1G74640, AT1G74680, AT1G74750, AT1G74770, AT1G74780, AT1G74790, AT1G74830, AT1G74840, AT1G74870, AT1G74940, AT1G75140, AT1G75170, AT1G75200,
AT1G75210, AT1G75510, AT1G75710, AT1G75810, AT1G76065, AT1G76070, AT1G76110, AT1G76120, AT1G76140, AT1G76330, AT1G76350, AT1G76360, AT1G76370, AT1G76440, AT1G76450, AT1G76460, AT1G76470, AT1G76580, AT1G76600, AT1G76610, AT1G76640, AT1G76670, AT1G76780, AT1G76970, AT1G77200,
AT1G77290, AT1G77420, AT1G77500, AT1G77650, AT1G77730, AT1G77815, AT1G77890, AT1G77932, AT1G77960, AT1G78070, AT1G78190, AT1G78410, AT1G78476, AT1G78480, AT1G78560, AT1G78830, AT1G79130, AT1G79390, AT1G79570, AT1G79620, AT1G80450, AT1G80470, AT1G80500, AT1G80540, AT1G80690,
AT1G80700, AT1G80831, AT2G01023, AT2G01060, AT2G01070, AT2G01560, AT2G01600, AT2G01740, AT2G01818, AT2G01900, AT2G01990, AT2G02060, AT2G02061, AT2G02400, AT2G02410, AT2G02515, AT2G02610, AT2G02620, AT2G02730, AT2G03010, AT2G03020, AT2G03240, AT2G03250, AT2G03330, AT2G03350,
AT2G03690, AT2G03810, AT2G03821, AT2G03913, AT2G03955, AT2G04046, AT2G04070, AT2G04300, AT2G04378, AT2G04390, AT2G04495, AT2G04500, AT2G04650, AT2G04690, AT2G04740, AT2G04860, AT2G04910, AT2G04925, AT2G05140, AT2G05330, AT2G05752, AT2G05755, AT2G05910, AT2G06025, AT2G06090,
AT2G07180, AT2G07190, AT2G08986, AT2G10931, AT2G11462, AT2G12461, AT2G13295, AT2G13550, AT2G13665, AT2G14080, AT2G14290, AT2G14635, AT2G14692, AT2G14878, AT2G14900, AT2G15010, AT2G15170, AT2G15292, AT2G15340, AT2G15345, AT2G15640, AT2G15780, AT2G15830, AT2G16220, AT2G16530,
AT2G16592, AT2G16835, AT2G17033, AT2G17036, AT2G17043, AT2G17055, AT2G17110, AT2G17525, AT2G17695, AT2G17723, AT2G17740, AT2G17760, AT2G17930, AT2G17940, AT2G18110, AT2G18150, AT2G18162, AT2G18420, AT2G18540, AT2G18560, AT2G18590, AT2G18630, AT2G18690, AT2G18910, AT2G18940,
AT2G18970, AT2G19010, AT2G19090, AT2G19150, AT2G19160, AT2G19180, AT2G19210, AT2G19240, AT2G19460, AT2G19572, AT2G19740, AT2G20030, AT2G20050, AT2G20142, AT2G20350, AT2G20463, AT2G20562, AT2G20780, AT2G20784, AT2G20830, AT2G20835, AT2G20921, AT2G20940, AT2G20950, AT2G21010,
AT2G21230, AT2G21480, AT2G21930, AT2G22030, AT2G22060, AT2G22230, AT2G22280, AT2G22320, AT2G22370, AT2G22420, AT2G22460, AT2G22520, AT2G22580, AT2G22820, AT2G22880, AT2G22942, AT2G23171, AT2G23200, AT2G23230, AT2G23270, AT2G23321, AT2G23450, AT2G23520, AT2G23530, AT2G23820,
AT2G23840, AT2G23890, AT2G24130, AT2G24170, AT2G24205, AT2G24240, AT2G24300, AT2G24600, AT2G24620, AT2G24693, AT2G24700, AT2G24735, AT2G25250, AT2G25300, AT2G25305, AT2G25355, AT2G25410, AT2G25430, AT2G25697, AT2G25735, AT2G25737, AT2G25870, AT2G26050, AT2G26190, AT2G26240,
AT2G26380, AT2G26790, AT2G26865, AT2G26970, AT2G27080, AT2G27310, AT2G27320, AT2G27330, AT2G27402, AT2G27420, AT2G27560, AT2G27570, AT2G27590, AT2G27660, AT2G27720, AT2G28010, AT2G28080, AT2G28130, AT2G28270, AT2G28390, AT2G28400, AT2G28570, AT2G28590, AT2G28620, AT2G28755,
AT2G28940, AT2G28960, AT2G28970, AT2G28990, AT2G29065, AT2G29150, AT2G29220, AT2G29250, AT2G29260, AT2G29310, AT2G29340, AT2G29600, AT2G29780, AT2G29790, AT2G29910, AT2G29920, AT2G29995, AT2G30020, AT2G30032, AT2G30090, AT2G30220, AT2G30300, AT2G30310, AT2G30650, AT2G30766,
AT2G30780, AT2G30840, AT2G30890, AT2G30940, AT2G30985, AT2G31018, AT2G31090, AT2G31130, AT2G31335, AT2G31345, AT2G31410, AT2G31480, AT2G31490, AT2G31540, AT2G31710, AT2G31730, AT2G31800, AT2G31810, AT2G31820, AT2G31862, AT2G31990, AT2G32000, AT2G32030, AT2G32090, AT2G32110,
AT2G32140, AT2G32170, AT2G32220, AT2G32235, AT2G32295, AT2G32340, AT2G32450, AT2G32520, AT2G32580, AT2G32600, AT2G32905, AT2G32910, AT2G33090, AT2G33140, AT2G33170, AT2G33350, AT2G33630, AT2G33640, AT2G33780, AT2G33845, AT2G33847, AT2G33850, AT2G33890, AT2G33900, AT2G33910,
AT2G33930, AT2G33940, AT2G33950, AT2G33960, AT2G34000, AT2G34210, AT2G34250, AT2G34315, AT2G34330, AT2G34350, AT2G34400, AT2G34670, AT2G34810, AT2G34930, AT2G34950, AT2G35030, AT2G35208, AT2G35380, AT2G35390, AT2G35410, AT2G35680, AT2G35790, AT2G35859, AT2G35910, AT2G36026,
AT2G36180, AT2G36210, AT2G36255, AT2G36260, AT2G36325, AT2G36330, AT2G36410, AT2G36440, AT2G36470, AT2G36550, AT2G36690, AT2G36695, AT2G37190, AT2G37440, AT2G37670, AT2G37750, AT2G37820, AT2G37880, AT2G37975, AT2G38152, AT2G38250, AT2G38255, AT2G38304, AT2G38350, AT2G38550,
AT2G38660, AT2G38823, AT2G38870, AT2G39040, AT2G39160, AT2G39170, AT2G39210, AT2G39260, AT2G39270, AT2G39360, AT2G39390, AT2G39400, AT2G39410, AT2G39415, AT2G39420, AT2G39430, AT2G39490, AT2G39500, AT2G39518, AT2G39530, AT2G39540, AT2G39640, AT2G39710, AT2G39960, AT2G39980,
AT2G40008, AT2G40010, AT2G40020, AT2G40113, AT2G40205, AT2G40260, AT2G40270, AT2G40520, AT2G40745, AT2G40860, AT2G40920, AT2G40995, AT2G41020, AT2G41090, AT2G41178, AT2G41250, AT2G41440, AT2G41450, AT2G41550, AT2G41640, AT2G41710, AT2G41730, AT2G41750, AT2G41835, AT2G41945,
AT2G42020, AT2G42060, AT2G42110, AT2G42270, AT2G42310, AT2G42320, AT2G42350, AT2G42360, AT2G42370, AT2G42460, AT2G42650, AT2G42660, AT2G42835, AT2G42900, AT2G42980, AT2G43320, AT2G43371, AT2G43590, AT2G43610, AT2G43620, AT2G43630, AT2G43640, AT2G43690, AT2G43720, AT2G43760,
AT2G43890, AT2G44020, AT2G44030, AT2G44040, AT2G44070, AT2G44090, AT2G44120, AT2G44198, AT2G44200, AT2G44220, AT2G44290, AT2G44360, AT2G44370, AT2G44380, AT2G44390, AT2G44400, AT2G44430, AT2G44578, AT2G44600, AT2G44770, AT2G44820, AT2G45040, AT2G45120, AT2G45320, AT2G45360,
AT2G45406, AT2G45434, AT2G45670, AT2G45730, AT2G45850, AT2G45920, AT2G46150, AT2G46160, AT2G46170, AT2G46200, AT2G46375, AT2G46380, AT2G46493, AT2G46494, AT2G46535, AT2G46620, AT2G46690, AT2G46735, AT2G46850, AT2G46890, AT2G47010, AT2G47200, AT2G47210, AT2G47380, AT2G47550,
AT2G47630, AT2G47680, AT2G47690, AT2G47820, AT2G48000, AT2G48060, AT3G01060, AT3G01230, AT3G01311, AT3G01323, AT3G01326, AT3G01327, AT3G01329, AT3G01331, AT3G01400, AT3G01472, AT3G01513, AT3G01620, AT3G01630, AT3G01820, AT3G01830, AT3G01870, AT3G01880, AT3G01961, AT3G02010,
AT3G02100, AT3G02250, AT3G02270, AT3G02430, AT3G02590, AT3G02790, AT3G02840, AT3G02960, AT3G03000, AT3G03010, AT3G03020, AT3G03272, AT3G03280, AT3G03500, AT3G03680, AT3G03700, AT3G03828, AT3G03845, AT3G03920, AT3G03930, AT3G04170, AT3G04220, AT3G04250, AT3G04310, AT3G04320,
AT3G04330, AT3G04360, AT3G04480, AT3G04485, AT3G04540, AT3G04590, AT3G04600, AT3G04700, AT3G04721, AT3G04760, AT3G04854, AT3G04920, AT3G05100, AT3G05160, AT3G05165, AT3G05350, AT3G05390, AT3G05540, AT3G05545, AT3G05550, AT3G05725, AT3G05730, AT3G05830, AT3G05905, AT3G06142,
AT3G06170, AT3G06210, AT3G06620, AT3G06630, AT3G06750, AT3G06780, AT3G06880, AT3G06890, AT3G07000, AT3G07030, AT3G07055, AT3G07080, AT3G07190, AT3G07195, AT3G07200, AT3G07250, AT3G07260, AT3G07350, AT3G07400, AT3G07440, AT3G07500, AT3G07510, AT3G07580, AT3G07590, AT3G07750,
AT3G07930, AT3G08600, AT3G08610, AT3G08620, AT3G08762, AT3G08870, AT3G08880, AT3G08910, AT3G08920, AT3G09000, AT3G09010, AT3G09030, AT3G09040, AT3G09050, AT3G09510, AT3G09620, AT3G09630, AT3G09830, AT3G09925, AT3G09930, AT3G09960, AT3G10020, AT3G10090, AT3G10195, AT3G10200,
AT3G10250, AT3G10290, AT3G10300, AT3G10330, AT3G10415, AT3G10430, AT3G10460, AT3G10470, AT3G10580, AT3G10585, AT3G10720, AT3G10750, AT3G10970, AT3G10974, AT3G11230, AT3G11395, AT3G11420, AT3G11745, AT3G11770, AT3G11825, AT3G11850, AT3G11920, AT3G12030, AT3G12040, AT3G12100,
AT3G12410, AT3G12545, AT3G12620, AT3G12710, AT3G12760, AT3G12910, AT3G13000, AT3G13030, AT3G13160, AT3G13226, AT3G13228, AT3G13335, AT3G13430, AT3G13432, AT3G13437, AT3G13440, AT3G13500, AT3G13525, AT3G13560, AT3G13594, AT3G13600, AT3G13610, AT3G13630, AT3G13650, AT3G13662,
AT3G13800, AT3G13845, AT3G13880, AT3G13950, AT3G13990, AT3G14060, AT3G14075, AT3G14140, AT3G14240, AT3G14280, AT3G14330, AT3G14340, AT3G14740, AT3G14855, AT3G14880, AT3G15120, AT3G15130, AT3G15220, AT3G15240, AT3G15250, AT3G15251, AT3G15350, AT3G15357, AT3G15358, AT3G15430,
AT3G15480, AT3G15518, AT3G15534, AT3G15536, AT3G15548, AT3G15550, AT3G15630, AT3G15700, AT3G15710, AT3G15760, AT3G15910, AT3G15940, AT3G16020, AT3G16117, AT3G16120, AT3G16175, AT3G16180, AT3G16280, AT3G16300, AT3G16552, AT3G16560, AT3G16565, AT3G16700, AT3G16712, AT3G16940,
AT3G16970, AT3G17080, AT3G17140, AT3G17150, AT3G17152, AT3G17225, AT3G17340, AT3G17410, AT3G17710, AT3G17770, AT3G17780, AT3G17850, AT3G17920, AT3G18170, AT3G18250, AT3G18280, AT3G18410, AT3G18450, AT3G18460, AT3G18560, AT3G18580, AT3G18640, AT3G18779, AT3G18790, AT3G18815,
AT3G18930, AT3G19000, AT3G19010, AT3G19020, AT3G19070, AT3G19120, AT3G19300, AT3G19310, AT3G19360, AT3G19430, AT3G19550, AT3G19610, AT3G19615, AT3G19630, AT3G19660, AT3G19663, AT3G19690, AT3G19790, AT3G19800, AT3G19870, AT3G19900, AT3G19910, AT3G19940, AT3G20160, AT3G20260,
AT3G20270, AT3G20360, AT3G20430, AT3G20460, AT3G20530, AT3G20640, AT3G20920, AT3G20930, AT3G21080, AT3G21130, AT3G21295, AT3G21351, AT3G21620, AT3G21650, AT3G21755, AT3G21781, AT3G21960, AT3G21980, AT3G22030, AT3G22060, AT3G22160, AT3G22180, AT3G22250, AT3G22260, AT3G22275,
AT3G22290, AT3G22350, AT3G22430, AT3G22510, AT3G22600, AT3G22620, AT3G22690, AT3G22750, AT3G22800, AT3G22845, AT3G22850, AT3G23160, AT3G23171, AT3G23175, AT3G23200, AT3G23360, AT3G23605, AT3G23660, AT3G23860, AT3G23870, AT3G24065, AT3G24190, AT3G24490, AT3G24510, AT3G24513,
AT3G24518, AT3G24610, AT3G24750, AT3G25011, AT3G25013, AT3G25400, AT3G25460, AT3G25600, AT3G25610, AT3G25715, AT3G26000, AT3G26010, AT3G26020, AT3G26080, AT3G26240, AT3G26370, AT3G26560, AT3G26561, AT3G26610, AT3G26670, AT3G26910, AT3G26930, AT3G26934, AT3G26950, AT3G27090,
AT3G27110, AT3G27150, AT3G27240, AT3G27400, AT3G27416, AT3G27420, AT3G27610, AT3G27845, AT3G27930, AT3G27990, AT3G28020, AT3G28190, AT3G28450, AT3G28480, AT3G28490, AT3G28580, AT3G28610, AT3G28630, AT3G28640, AT3G28700, AT3G28810, AT3G28850, AT3G28940, AT3G29000, AT3G29010,
AT3G29033, AT3G29036, AT3G29152, AT3G29680, AT3G29785, AT3G29970, AT3G30200, AT3G30840, AT3G32980, AT3G33187, AT3G41761, AT3G42550, AT3G42970, AT3G43250, AT3G43420, AT3G43890, AT3G44160, AT3G44180, AT3G44326, AT3G44700, AT3G44805, AT3G44940, AT3G44950, AT3G44955, AT3G44960,
AT3G44980, AT3G45040, AT3G45050, AT3G45093, AT3G45180, AT3G45200, AT3G45245, AT3G45330, AT3G45390, AT3G45410, AT3G45420, AT3G45440, AT3G45670, AT3G45690, AT3G45790, AT3G45800, AT3G45851, AT3G45910, AT3G46110, AT3G46190, AT3G46270, AT3G46280, AT3G46310, AT3G46360, AT3G46420,
AT3G46480, AT3G46540, AT3G46600, AT3G46616, AT3G46680, AT3G46690, AT3G46710, AT3G46730, AT3G46770, AT3G46840, AT3G46850, AT3G46990, AT3G47000, AT3G47040, AT3G47050, AT3G47090, AT3G47100, AT3G47110, AT3G47150, AT3G47380, AT3G47543, AT3G47550, AT3G47670, AT3G47830, AT3G48080,
AT3G48140, AT3G48180, AT3G48205, AT3G48209, AT3G48237, AT3G48240, AT3G48420, AT3G48440, AT3G48570, AT3G48600, AT3G48640, AT3G48710, AT3G48745, AT3G48860, AT3G49142, AT3G49150, AT3G49160, AT3G49200, AT3G49350, AT3G49370, AT3G49540, AT3G49560, AT3G49610, AT3G50010, AT3G50020,
AT3G50130, AT3G50160, AT3G50210, AT3G50337, AT3G50650, AT3G50751, AT3G50845, AT3G50860, AT3G51120, AT3G51130, AT3G51210, AT3G51330, AT3G51340, AT3G51350, AT3G51360, AT3G51530, AT3G51540, AT3G51890, AT3G51940, AT3G52105, AT3G52120, AT3G52170, AT3G52330, AT3G52480, AT3G52500,
AT3G52520, AT3G52530, AT3G52535, AT3G52580, AT3G52610, AT3G52700, AT3G52742, AT3G52748, AT3G53170, AT3G53235, AT3G53270, AT3G53600, AT3G53770, AT3G54040, AT3G54070, AT3G54130, AT3G54150, AT3G54160, AT3G54190, AT3G54200, AT3G54210, AT3G54460, AT3G54520, AT3G54530, AT3G54550,
AT3G54730, AT3G54740, AT3G54780, AT3G54925, AT3G55050, AT3G55140, AT3G55252, AT3G55410, AT3G55550, AT3G55672, AT3G55677, AT3G55700, AT3G55710, AT3G55735, AT3G55780, AT3G55790, AT3G55860, AT3G55870, AT3G56060, AT3G56320, AT3G56330, AT3G56370, AT3G56390, AT3G56410, AT3G56460,
AT3G56470, AT3G56610, AT3G56720, AT3G56750, AT3G56810, AT3G56830, AT3G56870, AT3G57062, AT3G57280, AT3G57310, AT3G57400, AT3G57460, AT3G57470, AT3G57480, AT3G57540, AT3G57620, AT3G57630, AT3G57640, AT3G57700, AT3G57850, AT3G57950, AT3G57960, AT3G58060, AT3G58140, AT3G58193,
AT3G58196, AT3G58240, AT3G58320, AT3G58380, AT3G58520, AT3G58600, AT3G58610, AT3G58670, AT3G58676, AT3G58720, AT3G58770, AT3G58910, AT3G58960, AT3G59052, AT3G59110, AT3G59300, AT3G59320, AT3G59570, AT3G59660, AT3G59670, AT3G59695, AT3G59730, AT3G59800, AT3G59880, AT3G59890,
AT3G60370, AT3G60470, AT3G60540, AT3G60580, AT3G60850, AT3G60860, AT3G60961, AT3G61113, AT3G61118, AT3G61280, AT3G61389, AT3G61390, AT3G61545, AT3G61550, AT3G61560, AT3G61610, AT3G61670, AT3G61800, AT3G61820, AT3G61825, AT3G61840, AT3G61898, AT3G62080, AT3G62190, AT3G62200,
AT3G62220, AT3G62280, AT3G62330, AT3G62380, AT3G62430, AT3G62510, AT3G62780, AT3G62810, AT3G62840, AT3G62850, AT3G62907, AT3G62960, AT3G62988, AT3G63050, AT3G63070, AT3G63240, AT3G63320, AT3G63380, AT3G63400, AT4G00005, AT4G00160, AT4G00200, AT4G00700, AT4G00893, AT4G00905,
AT4G01245, AT4G01270, AT4G01516, AT4G01700, AT4G01735, AT4G01740, AT4G01780, AT4G01860, AT4G01883, AT4G01890, AT4G01895, AT4G01925, AT4G01960, AT4G02055, AT4G02140, AT4G02250, AT4G02405, AT4G02410, AT4G02465, AT4G02650, AT4G02830, AT4G03020, AT4G03230, AT4G03340, AT4G03440,
AT4G03443, AT4G03460, AT4G03470, AT4G03480, AT4G03505, AT4G03540, AT4G03565, AT4G03600, AT4G03610, AT4G03945, AT4G03965, AT4G04480, AT4G04925, AT4G04960, AT4G05040, AT4G05160, AT4G07990, AT4G08028, AT4G08250, AT4G08330, AT4G08380, AT4G08555, AT4G08580, AT4G08691, AT4G08730,
AT4G08740, AT4G08780, AT4G08850, AT4G09110, AT4G09120, AT4G09130, AT4G09360, AT4G09420, AT4G09690, AT4G09780, AT4G09784, AT4G09840, AT4G09850, AT4G09880, AT4G09920, AT4G10050, AT4G10170, AT4G10220, AT4G10320, AT4G10450, AT4G10470, AT4G10500, AT4G10510, AT4G10720, AT4G10730,
AT4G10860, AT4G11000, AT4G11270, AT4G11390, AT4G11450, AT4G11521, AT4G11550, AT4G11610, AT4G11630, AT4G11655, AT4G11670, AT4G11680, AT4G11690, AT4G11790, AT4G11845, AT4G11860, AT4G11870, AT4G11876, AT4G11900, AT4G11930, AT4G11940, AT4G11950, AT4G12010, AT4G12090, AT4G12370,
AT4G12617, AT4G12735, AT4G12790, AT4G12870, AT4G12980, AT4G13040, AT4G13050, AT4G13160, AT4G13266, AT4G13330, AT4G13500, AT4G13550, AT4G13615, AT4G13820, AT4G13968, AT4G14120, AT4G14280, AT4G14350, AT4G14368, AT4G14370, AT4G14385, AT4G14390, AT4G14450, AT4G14480, AT4G14615,
AT4G14805, AT4G14810, AT4G14815, AT4G14819, AT4G14990, AT4G15050, AT4G15053, AT4G15070, AT4G15080, AT4G15150, AT4G15270, AT4G15563, AT4G15700, AT4G16080, AT4G16090, AT4G16141, AT4G16162, AT4G16195, AT4G16355, AT4G16360, AT4G16400, AT4G16530, AT4G16630, AT4G16650, AT4G16680

Family: WRKY
Product: WRKY DNA-binding protein 28
GEO sample: GSM1925703
